Disease: hypomyelinating leukodystrophy 14
Species: Drosophila melanogaster
Database: Alliance of Genome Resources disease annotations
Description: A hypomyelinating leukodystrophy that is characterized by hypotonia, almost complete lack of motor or cognitive skills, and absent language development and that has material basis in homozygous mutation in the UFM1 gene on chromosome 13q13.
Identifier: DOID:0080296
Synonyms: HLD14; UFM1-RELATED CONDITION
Parent terms: is a autosomal recessive disease; is a hypomyelinating leukodystrophy
Evidence codes: IEA electronic annotation

Associated genes (1):
- Ufm1 (Ubiquitin-fold modifier 1): implicated via orthology, IEA based on UFM1 (Hsa)
